Organism: Homo sapiens
Source: Human Phenotype Ontology gene annotations

Genes with this phenotype in their diseases (1):
- HGD (homogentisate 1,2-dioxygenase): alkaptonuria (OMIM:203500)

Phenotype: Brown pigmentation of the conjunctiva
Deposition of brown pigmentation in the conjunctiva.
Identifier: HP:6000365
Parent terms: is a Abnormal conjunctiva morphology
